Severe congenital neutropenia autosomal dominant
Homo sapiens, Enrichr library Rare Diseases AutoRIF Gene Lists

Set type: genes associated with a disease
Resource: https://amp.pharm.mssm.edu/geneshot/

Genes (27):
- BCL2L1 (BCL2 like 1)
- CD34 (CD34 molecule)
- CEBPA (CCAAT enhancer binding protein alpha)
- CSF3 (colony stimulating factor 3)
- CSF3R (colony stimulating factor 3 receptor)
- CXCR4 (C-X-C motif chemokine receptor 4)
- ELANE (elastase, neutrophil expressed)
- FAS (Fas cell surface death receptor)
- G6PC3 (glucose-6-phosphatase catalytic subunit 3)
- GALE (UDP-galactose-4-epimerase)
- GFI1 (growth factor independent 1 transcriptional repressor)
- HAX1 (HCLS1 associated protein X-1)
- HP (haptoglobin)
- ID1 (inhibitor of DNA binding 1)
- IFNGR1 (interferon gamma receptor 1)
- IGHMBP2 (immunoglobulin mu DNA binding protein 2)
- LEF1 (lymphoid enhancer binding factor 1)
- NAMPT (nicotinamide phosphoribosyltransferase)
- PGD (phosphogluconate dehydrogenase)
- POLE (DNA polymerase epsilon, catalytic subunit)
- RUNX1 (RUNX family transcription factor 1)
- SBDS (SBDS ribosome maturation factor)
- SIRT1 (sirtuin 1)
- SRP54 (signal recognition particle 54)
- STAT1 (signal transducer and activator of transcription 1)
- TCIRG1 (T cell immune regulator 1, ATPase H+ transporting V0 subunit a3)
- TRIO (trio Rho guanine nucleotide exchange factor)
